NSMF (Homo sapiens): relations recorded in curated interaction databases

NSMF interacts with ARPC5L (IntAct) [PMID 32296183]; CALM1 (IntAct/BioGRID) [PMID 32296183]; CALM2 (IntAct/BioGRID) [PMID 32296183]; CALM3 (IntAct/BioGRID) [PMID 32296183]; CCDC125 (IntAct/BioGRID) [PMID 32296183]; CCNDBP1 (IntAct/BioGRID) [PMID 32296183]; CUL7 (BioGRID) [PMID 31343991]; DMWD (IntAct) [PMID 32814053]; GFAP (IntAct) [PMID 32814053]; GFI1B (IntAct/BioGRID/HPRD) [PMID 16713569]; GOLGA2 (IntAct/BioGRID) [PMID 32296183]; GOLGA6L9 (IntAct/BioGRID) [PMID 32296183]; HSF2BP (IntAct/BioGRID) [PMID 32296183]; HSPB3 (BioGRID/HPRD) [PMID 16169070]; HTT (IntAct) [PMID 32814053]; IL1A (BioGRID) [PMID 31953354]; IL1B (BioGRID) [PMID 31953354]; INTS11 (BioGRID) [PMID 31953354]; JPH3 (IntAct) [PMID 32814053]; KCTD15 (IntAct/BioGRID) [PMID 28514442, 33961781]; KIF1B (IntAct) [PMID 32814053]; KIFC3 (IntAct/BioGRID) [PMID 32296183]; LMNA (IntAct) [PMID 32814053]; LMO2 (IntAct/BioGRID) [PMID 32296183]; LXN (IntAct/BioGRID) [PMID 32296183].
NSMF interacts with MID2 (IntAct/BioGRID) [PMID 32296183]; MYL12B (IntAct/BioGRID) [PMID 32296183]; NDUFAF5 (IntAct/BioGRID) [PMID 28514442, 33961781]; NDUFV2 (IntAct) [PMID 32814053]; NEFL (IntAct) [PMID 32814053]; NF2 (IntAct) [PMID 32814053]; NOS3 (IntAct) [PMID 32814053]; PNMA1 (IntAct/BioGRID) [PMID 32296183]; POLR2A (BioGRID) [PMID 10199401]; PTPN21 (IntAct/BioGRID) [PMID 32296183]; RAN (HPRD) [PMID 16169070]; RBPJ (IntAct/BioGRID) [PMID 28514442, 33961781]; RNF11 (IntAct) [PMID 32814053]; RNF123 (IntAct/BioGRID) [PMID 28514442, 33961781]; S100G (IntAct) [PMID 32296183]; SOCS7 (IntAct/BioGRID) [PMID 32296183]; SPRED1 (IntAct) [PMID 32814053]; SUPT5H (BioGRID) [PMID 10199401]; TFIP11 (IntAct/BioGRID) [PMID 32296183]; TRAF2 (IntAct) [PMID 32296183]; TRIP6 (IntAct/BioGRID) [PMID 32296183]; TTC23 (IntAct) [PMID 32296183]; UBASH3A (IntAct/BioGRID) [PMID 32296183]; VPS26C (IntAct) [PMID 35914814]; WFS1 (IntAct) [PMID 32814053].